microRNA set: RP13-516M14.1
Species: Homo sapiens
Database: miEAA, NPInter mature

microRNAs (20):
hsa-miR-378e, hsa-miR-182-3p, hsa-miR-378d, hsa-miR-378f, hsa-miR-532-3p, hsa-miR-378b, hsa-miR-378a-5p, hsa-miR-378c, hsa-miR-138-2-3p, hsa-miR-422a, hsa-miR-378i, hsa-miR-378h, hsa-miR-96-5p, hsa-miR-186-3p, hsa-miR-381-3p, hsa-miR-452-3p, hsa-miR-300, hsa-miR-106a-3p, hsa-miR-1271-3p, hsa-miR-1197
